Organism: Homo sapiens
Source: Enrichr library Rummagene signatures
Set type: gene sets mined from supplementary tables of open-access papers
Resource: https://rummagene.com/

Labelled down (523):
AAK1, ABI2, ACADSB, ACTG1, ACVR2A, ACVR2B, ADAMTS16, ADAMTS5, ADGRL1, ADIPOR1, AFF2, AGO1, AKIRIN2, AMER1, AMFR, AMOTL1, AMOTL2, ANK2, ANK3, ANKRD11, ANKRD50, ANKRD55, AP1S3, AP3M2, AP3S2,
APPL1, ARB2A, ARF5, ARGLU1, ARHGAP19, ARHGAP24, ARID2, ARID3B, ARL3, ARMCX3, ARMH3, ARNT, ARPC1B, ATF7IP2, ATG14, ATG2B, ATOSB, ATP2A2, ATXN7L1, AUTS2, BANP, BARX2, BCAT1, BCL2L15, BCL2L2,
BCL6B, BET1L, BHLHE41, BICD2, BMP6, BMPR2, BNC2, BRCA1, BRINP3, CACNA1C, CACNA1E, CACNA1I, CALN1, CASKIN1, CASP8AP2, CAV1, CBL, CBX2, CCDC25, CCDC7, CCND1, CCPG1, CD2AP, CDADC1, CDC23,
CDC42SE1, CDCP1, CDK4, CDV3, CELF2, CELSR2, CEP57, CHD5, CHD7, CHIC1, CHUK, CIT, CMTM4, CNGB3, CNIH4, CNOT6L, COL19A1, COL4A1, COPS2, COPZ1, CPD, CPEB2, CPEB3, CPEB4, CPSF6,
CREBRF, CRISPLD2, CRK, CSNK1G3, CTNNB1, CTTN, CUL3, CYP26B1, CYP4F22, CYTH3, DCP1A, DCUN1D3, DDX3X, DDX3Y, DDX42, DENND5A, DIAPH1, DICER1, DLC1, DLGAP2, DNAAF9, DNM3, DOCK3, DPYSL2, DRP2,
DUSP11, DUSP28, EDAR, EFR3A, EGR3, EIF4A2, EIF4E3, EIF4H, ELOVL7, EN1, EN2, ENAH, ENPP1, EOGT, EPG5, EPHB1, ERC2, ERF, ERMP1, ESRRA, ETS1, EYA4, FAIM2, FAM110A, FAM13A,
FAM216B, FAM219A, FAM3D, FAM43A, FAM8A1, FBLN2, FBXO21, FBXO30, FGF8, FGFR1, FIGNL2, FLCN, FLRT2, FMOD, FOSL2, FOXJ3, FZD10, G0S2, GAB2, GAB4, GALNT13, GATAD2B, GCC2, GCM1, GFM1,
GGA3, GNAI3, GNAZ, GPATCH8, GRB2, GRIA4, GRIK2, GRIK3, GRP, GRSF1, GTPBP4, HAP1, HDAC4, HDGF, HECTD1, HECTD4, HELZ, HIGD1A, HIVEP2, HMG20A, HMGA2, HMGB3, HNF4A, HNMT, HNRNPK,
HOOK3, HSPA2, HSPG2, HTRA3, ICE1, IGF2BP1, IL1A, ILDR2, INSR, IPPK, ISL1, ITGA7, JAZF1, JCAD, JDP2, KATNBL1, KCMF1, KCNA6, KIAA1549, KIAA1549L, KIF1B, KIF21B, KIF5C, KLF9, KSR2,
LAX1, LCOR, LDLRAD4, LGI2, LIN54, LMO4, LMO7, LPP, LRIG1, LRP1, LRP12, LRP1B, LRP6, MAF, MAF1, MAP1B, MAP2K1, MAP3K2, MAP3K7, MATCAP2, MAX, MBOAT2, MECP2, MED20, MEPCE,
MEX3B, MEX3C, MEX3D, MFAP5, MGAT4A, MIDEAS, MIEF1, MIP, MIPOL1, MOB1B, MON2, MRAS, MRPL50, MRTFB, MRTO4, MTMR10, MTX3, MXD4, MXRA7, MYB, MYLK, MYO10, MYO1C, MYT1L, NAV2,
NCOA3, NEMP1, NFAT5, NFATC1, NFIB, NPTX1, NR3C2, NRCAM, NTNG1, NUFIP1, NUFIP2, NYAP2, NYNRIN, OGT, ONECUT2, OSBPL11, OSBPL2, OXSR1, PABIR2, PAK2, PALM2AKAP2, PANK1, PAPPA, PAPSS2, PAQR3,
PCDH19, PDAP1, PDE10A, PDE11A, PDE4D, PDGFB, PDGFD, PDIK1L, PDPK1, PDPK2P, PDXDC1, PDXDC2P, PEAK1, PEG10, PEX13, PEX5L, PGR, PIK3R1, PIP4K2C, PIP4P2, PIP5K1A, PLAG1, PLAGL1, PLEKHH1, PLEKHH2,
PLXDC1, PNPO, PNRC2, PODXL, POLQ, POU4F2, PPP1R12C, PPP1R16B, PPP1R3B, PPP3CA, PPP6C, PRDM15, PRDM4, PREB, PRICKLE4, PRKAR1A, PRKCE, PRKG1, PROCR, PRP4K, PRTG, PSAT1, PSMD5, PSMD9, PTBP3,
PTCH1, PTGER3, PTMA, PTPN5, PTPRD, PTPRE, PURA, PURB, PXMP4, QKI, R3HDM2, RAB10, RAB11FIP1, RAB11FIP4, RAB11FIP5, RAB6A, RAB6C, RAB6D, RAPGEF5, RASGEF1B, RAVER1, RBBP6, RBL2, RBMS1, RBPMS2,
RC3H1, RCOR1, RDH10, RDX, REEP1, REEP2, RETREG3, RFFL, RFX7, RIGI, RIMKLA, RMI1, RNASE4, RNF111, RNF125, RNF38, RNF44, RNMT, RPF1, RPIA, RPS6KA3, RRM1, SAMD12, SARAF, SCARB2,
SCN2B, SCP2, SEMA5A, SETD3, SHANK2, SHANK3, SHOC2, SLAIN2, SLC23A2, SLC25A12, SLC39A14, SLC71A2, SLC7A2, SLC9A9, SLITRK3, SMAD3, SMAD4, SMAD5, SMAD7, SMG7, SMPD3, SNAP25, SNN, SOBP, SOCS6,
SORBS1, SORBS2, SP8, SPATA2, SPOPL, SPRED1, SPRY3, SPTBN1, SRP54, SRSF1, SSR1, ST8SIA1, STAC2, SYNPO2L, SYP, SYPL1, SYT11, TAB2, TACC1, TACC2, TANC2, TARDBP, TASOR2, TBC1D14, TBC1D20,
TBC1D8, TDRKH, TENM2, TET2, TEX261, TFEC, TGFBR1, TGIF2, THRB, TLE4, TMEM121B, TMEM126B, TMEM135, TMEM154, TMEM203, TMEM242, TMEM25, TMEM255A, TNKS2, TNRC6B, TOX, TOX4, TRIM33, TRIP12, TSC1,
TSTD2, TTLL7, TTYH3, TUBD1, TULP4, UBE2D1, UBE4B, UBR3, UBR5, UBTD2, UFM1, UNC13B, UQCC1, USO1, USP15, USP31, USP7, USP9X, USP9Y, VCF1, VPS13C, WASL, WDR82, WDR89, WEE1,
WNT5A, XPNPEP3, XPO4, XPO7, YES1, YTHDF1, ZBTB14, ZBTB44, ZC3H6, ZC3H7A, ZCCHC3, ZCCHC4, ZFHX4, ZFPM2, ZMIZ1, ZMYM3, ZNF280C, ZNF609, ZNF622, ZNF697, ZNF831, ZNRF1, ZNRF3

Set: PMC2896697-425939.f1.xls-DOWN-hsa-mir-545
Study: PMC2896697
